Transcription factor: MYRFL (myelin regulatory factor like)
Species: Homo sapiens
Database: ChEA3 tissue library, urinary
Content: genes co-expressed with the factor in samples of this tissue

Co-expressed genes (300):
RAB3IP, FRS2, RPS26P45, CPSF6, YEATS4, AC092881.1, CNOT2, C1GALT1P1, RP11-611O2.3, SAXO6, RP11-611O2.2, EIF4E2P1, RP11-521D12.4, CCT2, ATG7, BEST3, ATP5PDP4, RP11-488I4.2, TAF1B, CUX2P1, ITGB1BP1, IAH1, EXTL2P1, CYP4F8, ADAM17,
GRHL1, IGHVIII-82, MAP1LC3BP1, RP11-313I2.13, CTD-2027I19.2, AC012362.3, RP11-15K19.2, RPL36P1, MRPS21P9, CRYGGP, RALGAPA2, NUP107, LRRC10, MYCN, CTD-2542C24.14, RAP1B, RP11-81A1.8, TAMM41, CTD-3145H4.1, RP11-19P22.2, MDM2, TMEM244, ACOX3, TMEM59, NIPAL1,
MTND5P31, VGLL4, RP3-364H10.1, RP11-844P9.4, ARNT, TRAV8-2, KLF11, PRELID2P1, COX7BP2, DNAI1, RP11-179G8.1, WI2-89927D4.1, CTC-461H2.3, RP6-166C19.16, RP1-223H12.5, BDP1P, RP11-578F21.6, TRBV8-2, CTD-2350C19.5, SIRPD, HYAL6P, RP3-369A17.6, CTD-2587H24.4, RP11-715J22.1, RP11-268P4.2,
MRPS33P4, C9orf50, RPL12P16, RHOXF1, INMT-MINDY4, AC002985.3, GLRA3, THSD7B, SDHAP2, BEND6, SLC12A1, ASIP, DPPA2P1, AC026185.1, KCNA5, OR10AK1P, DNAAF11, PSME1, ZNF559-ZNF177, CTD-2331H12.9, AC019185.2, ELOA3P, UBL5P3, LCE3B, RP11-169E6.3,
CD81, PKHD1, CYP3A52P, OR2AD1P, RP11-169K16.8, FCN2, PLCB1, MTIF3, AC006390.4, SLC6A1, MKRN2OS, KRT12, SPMIP6, RP11-99E15.3, WASHC3, RP11-31H15.2, SKAP1, RP11-345E19.2, HPRT1P3, GPBAR1, RP5-874C20.8, S100A6, AC025263.3, CRYZ, CTD-2542C24.2,
CACNA1D, RARRES1, SNX3P1Y, CYP3A54P, RP11-611O2.6, RP11-1012A1.4, PMF1-BGLAP, ARPC4-TTLL3, FAM81B, RP11-1299A16.1, RP11-1365D11.1, RP11-657G5.2, RP11-656A10.1, RP11-552J9.14, RP11-147B8.3, RP11-716D19.1, RP11-564H18.1, GU182339.12, GU182347.12, GXYLT1P1, CTD-2533K21.2, RP11-93B21.1, IGHVII-62-1, USP9YP11, RP11-1437A8.7,
RP11-23E10.7, RP11-790L1.3, IGHVII-65-1, RP1-91N13.1, RP11-100N3.2, IGHVIII-5-1, RP11-932O9.3, AC007322.5, RAB9AP2, RAB9AP5, RP11-390C19.1, GU182353.5, TOP6BL, USP9YP12, CDY8P, ELOCP12, ELOCP6, MTND1P12, RP11-450H5.3, AC005042.1, AC006499.9, AC008622.1, AC008641.1, AC010518.3, AC011380.1,
AC012363.1, AC015818.6, AC016734.1, AC018902.1, AC022210.1, AC026449.1, AC055866.1, AC069499.1, AC073130.2, AC087499.8, AC096649.1, AC104581.1, AC105009.1, AC126407.1, AL135842.1, AL138751.1, AL158839.1, AL162426.1, AL356135.1, AP001888.1, CH17-184J24.2, CH17-184J24.3, CH17-184J24.4, CH17-220P3.1, CH17-220P3.2,
CH17-220P3.3, CR759815.1, CR847794.1, CT476828.1, CT476828.10, CT476828.12, CT476828.13, CT476828.14, CT476828.16, CT476828.17, CT476828.18, CT476828.19, CT476828.2, CT476828.23, CT476828.24, CT476828.25, CT476828.3, CT476828.4, CT476828.6, CT476828.9, CTD-3216D2.4, DASS-397D15.4, GU182339.6, GU182354.3, GU182358.3,
IGHD1-1, IGHD1-14, IGHD1-20, IGHD1-26, IGHD1-7, IGHD1OR15-1A, IGHD1OR15-1B, IGHD2-21, IGHD2-8, IGHD4-11, IGHD4-17, IGHD4-23, IGHD4-4, IGHD4OR15-4A, IGHD4OR15-4B, IGHD5-12, IGHD5-18, IGHD5-24, IGHD5-5, IGHD5OR15-5A, IGHD5OR15-5B, IGHD6-13, IGHD6-19, IGHD6-25, IGHD6-6,
IGHD7-27, IGHV1OR16-2, IGHVIII-22-2, NMTRS-TGA3-1, OFD1P13Y, RP1-66C13.2, RP11-144A16.5, RP11-145M9.2, RP11-157B13.10, RP11-23E10.5, RP11-324E6.8, RP11-32B5.4, RP11-432M8.4, RP11-467N20.8, RP11-483E23.12, RP11-536P16.11, RP11-733D4.2, RP6-166C19.17, RP6-166C19.18, RP6-166C19.20, RP6-166C19.23, SPDYE13, TRBD1, TRDD1, TRDD2,
TRDD3, TSPY16P, USP9YP24, WI2-1043J20.1, XXBAC-BCX105G6.11, RP11-552E4.4, LINC03052, USP9YP27, ELOCP10, ELOCP34, RP11-107P7.2, RP11-1437A8.2, RP11-366N18.5, REXO1L10P, RP11-395E19.5, RP11-586K12.7, AF196972.10, GU182354.5, RP11-17E15.1, ELOCP35, RPS29P28, CH17-223I5.10, MTND4LP25, RP13-34L8.8, RP1-197O17.3
